# COL18A1-AS1

Organism: Homo sapiens
Source: Enrichr library lncHUB lncRNA Co-Expression
Set type: genes whose expression correlates most with the named gene across public RNA-seq samples
Resource: https://amp.pharm.mssm.edu/lnchub/

Genes (100):
- SLC22A13 (solute carrier family 22 member 13)
- ACTR3C (actin related protein 3C)
- PRSS37 (serine protease 37)
- TMEM174 (transmembrane protein 174)
- GATM (glycine amidinotransferase)
- SLC60A2 (solute carrier family 60 member 2)
- TMEM52B (transmembrane protein 52B)
- GLS (glutaminase)
- EMX1 (empty spiracles homeobox 1)
- ELOA3P (elongin A3, pseudogene)
- CDH16 (cadherin 16)
- ACY1 (aminoacylase 1)
- PKHD1 (PKHD1 ciliary IPT domain containing fibrocystin/polyductin)
- NAT8 (N-acetyltransferase 8 (putative))
- SLC16A12 (solute carrier family 16 member 12)
- C11orf65 (chromosome 11 open reading frame 65)
- PATJ (PATJ crumbs cell polarity complex component)
- WDR74 (WD repeat domain 74)
- TAS2R31 (taste 2 receptor member 31)
- BKGD (beta-keto-L-gulonate decarboxylase)
- SUCLG1 (succinate-CoA ligase GDP/ADP-forming subunit alpha)
- ZNF611 (zinc finger protein 611)
- PEPD (peptidase D)
- SLC17A1 (solute carrier family 17 member 1)
- BHMT (betaine--homocysteine S-methyltransferase)
- POU5F2 (POU domain class 5, transcription factor 2)
- SLC22A6 (solute carrier family 22 member 6)
- KL (klotho)
- NOX4 (NADPH oxidase 4)
- ELOA3BP (elongin A3 family member B, pseudogene)
- OR2T35 (olfactory receptor family 2 subfamily T member 35 (gene/pseudogene))
- ALDH6A1 (aldehyde dehydrogenase 6 family member A1)
- TAS2R3 (taste 2 receptor member 3)
- USP2 (ubiquitin specific peptidase 2)
- VPS13A (vacuolar protein sorting 13 homolog A)
- AGMAT (agmatinase (putative))
- STXBP4 (syntaxin binding protein 4)
- TBC1D19 (TBC1 domain family member 19)
- USP17L7 (ubiquitin specific peptidase 17 like family member 7)
- PAQR5 (progestin and adipoQ receptor family member 5)
- SHPRH (SNF2 histone linker PHD RING helicase)
- ZBTB20 (zinc finger and BTB domain containing 20)
- OR2T11 (olfactory receptor family 2 subfamily T member 11)
- DIP2C-AS1 (DIP2C antisense RNA 1)
- ACOT11 (acyl-CoA thioesterase 11)
- UGT2B7 (UDP glucuronosyltransferase family 2 member B7)
- ELOA3DP (elongin A3 family member D, pseudogene)
- WDFY3 (WD repeat and FYVE domain containing 3)
- TAS2R13 (taste 2 receptor member 13)
- SLC12A3 (solute carrier family 12 member 3)
- ELOA2 (elongin A2)
- RNF152 (ring finger protein 152)
- ADAM20 (ADAM metallopeptidase domain 20)
- CUBN (cubilin)
- CPLANE1 (ciliogenesis and planar polarity effector complex subunit 1)
- ABHD14A-ACY1 (ABHD14A-ACY1 readthrough)
- ZNF407 (zinc finger protein 407)
- TAS2R19 (taste 2 receptor member 19)
- DGKH (diacylglycerol kinase eta)
- RNF212B (ring finger protein 212B)
- TAS2R4 (taste 2 receptor member 4)
- SLC13A3 (solute carrier family 13 member 3)
- CDKL1 (cyclin dependent kinase like 1)
- CCDC144A (coiled-coil domain containing 144A)
- AXDND1 (axonemal dynein light chain domain containing 1)
- FAM151A (family with sequence similarity 151 member A)
- AGXT2 (alanine--glyoxylate aminotransferase 2)
- BLTP1 (bridge-like lipid transfer protein family member 1)
- SLC22A8 (solute carrier family 22 member 8)
- ANKRD36 (ankyrin repeat domain 36)
- MSRA (methionine sulfoxide reductase A)
- KANSL1L (KAT8 regulatory NSL complex subunit 1 like)
- SPATA31G1 (SPATA31 subfamily G member 1)
- PTH1R (parathyroid hormone 1 receptor)
- SLC34A1 (solute carrier family 34 member 1)
- TAS2R50 (taste 2 receptor member 50)
- TAS2R30 (taste 2 receptor member 30)
- CYS1 (cystin 1)
- MBD5 (methyl-CpG binding domain protein 5)
- ANKRD36B (ankyrin repeat domain 36B)
- PRKAA2 (protein kinase AMP-activated catalytic subunit alpha 2)
- KIAA0825 (KIAA0825)
- HOGA1 (4-hydroxy-2-oxoglutarate aldolase 1)
- ZNF460 (zinc finger protein 460)
- ANKAR (ankyrin and armadillo repeat containing)
- SLC34A3 (solute carrier family 34 member 3)
- ARHGAP24 (Rho GTPase activating protein 24)
- SLC36A2 (solute carrier family 36 member 2)
- SLC6A19 (solute carrier family 6 member 19)
- ALMS1 (ALMS1 centrosome and basal body associated protein)
- ZNF124 (zinc finger protein 124)
- MYO9A (myosin IXA)
- SNX29 (sorting nexin 29)
- CLCN5 (Cl-/H+ antiporter 5)
- NPHS2 (NPHS2 stomatin family member, podocin)
- SLC22A12 (solute carrier family 22 member 12)
- FSIP2 (fibrous sheath interacting protein 2)
- BIRC6 (baculoviral IAP repeat containing 6)
- MIOX (myo-inositol oxygenase)
- SLC5A12 (solute carrier family 5 member 12)
